Organism: Mus musculus
Source: miEAA, miRTarBase mature

microRNAs (2):
mmu-miR-34b-5p, mmu-miR-7b-5p

microRNA set: Foxj2
